Organism: Homo sapiens
Source: Harmonizome dataset SynGO Synaptic Gene Annotations
Set type: biological term
Association: gene-biological terms associations from curated gene annotations
Measurement: association by literature curation

Genes (52):
MRPS12, RPL10, RPL10A, RPL11, RPL12, RPL13, RPL13A, RPL14, RPL15, RPL17, RPL18, RPL22, RPL23, RPL23A, RPL24, RPL26, RPL27, RPL27A, RPL28, RPL29, RPL32, RPL34, RPL35, RPL35A, RPL36,
RPL36AL, RPL37, RPL37A, RPL38, RPL4, RPL5, RPL6, RPL7, RPL7AP10, RPL8, RPL9, RPLP0, RPLP2, RPS10, RPS11, RPS13, RPS14, RPS15A, RPS16, RPS24, RPS26, RPS27, RPS27A, RPS28, RPS5,
RPS6, UBA52

Gene list: presynaptic ribosome
